GO Biological Process Annotations 2015
Organism: Homo sapiens
Source: Harmonizome

positive regulation of female gonad development: RETN, RUNX1, ZP3
  Any process that activates or increases the frequency, rate or extent of female gonad development. (Gene Ontology, GO_2000196)
regulation of fructose 1,6-bisphosphate metabolic process: IFNG
  Any process that modulates the rate, frequency or extent of fructose 1,6-bisphosphate metabolism. Fructose 1,6-bisphosphate metabolism is the chemical reactions and pathways involving fructose 1,6-bisphosphate, also known as FBP. The D enantiomer is a metabolic intermediate in glycolysis and gluconeogenesis. (Gene Ontology, GO_0060551)
positive regulation of immunoglobulin biosynthetic process: MZB1
  Any process that activates or increases the frequency, rate, or extent of immunoglobulin biosynthesis. (Gene Ontology, GO_0002642)
peroxisomal long-chain fatty acid import: ABCD1
  The directed movement of long-chain fatty acids into a peroxisome. A long-chain fatty acid is a fatty acid with a chain length between C13 and C22. (Gene Ontology, GO_0015910)
regulation of high-density lipoprotein particle assembly: LCAT, NR1H2
  Any process that modulates the frequency, rate, or extent of high-density lipoprotein particle assembly. High-density lipoprotein particle assembly is the aggregation and arrangement of proteins and lipids to form a high-density lipoprotein particle. (Gene Ontology, GO_0090107)
positive regulation of cardiac conduction: TRDN
negative regulation of lipoprotein lipase activity: ANGPTL3, ANGPTL4, APOC1, APOC3, SORT1
  Any process that stops or reduces the activity of the enzyme lipoprotein lipase. (Gene Ontology, GO_0051005)
mammary gland bud formation: FGF10, FGFR2
  The morphogenetic process in which a bud forms from the mammary placode. A mammary bud is bulb of epithelial cells that is distinct from the surrounding epidermis. (Gene Ontology, GO_0060615)
cellular response to zinc ion starvation: SLC39A4, SLC39A5
  Any process that results in a change in state or activity of a cell (in terms of movement, secretion, enzyme production, gene expression, etc.) as a result of deprivation of zinc ions. (Gene Ontology, GO_0034224)
regulation of fractalkine production: AZU1
  Any process that modulates the frequency, rate, or extent of fractalkine production. (Gene Ontology, GO_0032644)
regulation of vacuolar transport: LRRK2, SNAPIN, VAMP7, VPS35
  Any process that modulates the frequency, rate or extent of vacuolar transport. (Gene Ontology, GO_1903335)
very long-chain fatty acid catabolic process: ABCD1, ABCD2, ABCD3, SLC27A2, SLC27A4
  The chemical reactions and pathways resulting in the breakdown of a fatty acid which has a chain length greater than C22. (Gene Ontology, GO_0042760)
udp-glucuronic acid transport: SLC35D1
  The directed movement of UDP-glucuronic acid into, out of or within a cell, or between cells, by means of some agent such as a transporter or pore. UDP-glucuronic acid is a substance composed of glucuronic acid in glycosidic linkage with uridine diphosphate. (Gene Ontology, GO_0015787)
atp synthesis coupled electron transport: COQ7, SNCA, TAFAZZIN
  The transfer of electrons through a series of electron donors and acceptors, generating energy that is ultimately used for synthesis of ATP. (Gene Ontology, GO_0042773)
regulation of mrna 3'-utr binding: CDK9
vitamin d receptor signaling pathway: CYP24A1, PIM1, VDR
  The series of molecular signals generated as a consequence of a vitamin D receptor binding to one of its physiological ligands. (Gene Ontology, GO_0070561)
regulation of histone deacetylase activity: CAMK2D, KDM5A, PRKD1, PRKD2, VEGFA
  Any process that modulates the frequency, rate or extent of histone deacetylase activity. (Gene Ontology, GO_1901725)
negative regulation of endothelial cell chemotaxis: CXCL13, HRG, NOTCH1, THBS1
  Any process that stops, prevents or reduces the frequency, rate or extent of endothelial cell chemotaxis. (Gene Ontology, GO_2001027)
positive regulation of interleukin-5 biosynthetic process: IL9
  Any process that activates or increases the frequency, rate or extent of the chemical reactions and pathways resulting in the formation of interleukin-5. (Gene Ontology, GO_0045407)
pigment metabolic process involved in pigmentation: AP3D1, GPR143, OCA2, TYR
  The chemical reactions and pathways involving a pigment, any general or particular coloring matter in living organisms, resulting in the deposition or aggregation of pigment in an organism, tissue or cell. (Gene Ontology, GO_0043474)
negative regulation of mda-5 signaling pathway: C1QBP, DHX58
  Any process that stops, prevents, or reduces the frequency, rate or extent of the series of molecular signals generated as a consequence of the cytoplasmic pattern recognition receptor (PRR) MDA-5 (also known as IFIH1) binding to viral RNA. (Gene Ontology, GO_0039534)
response to iron(ii) ion: ACO1, IREB2, PDX1, SNCA
  Any process that results in a change in state or activity of a cell or an organism (in terms of movement, secretion, enzyme production, gene expression, etc.) as a result of an iron(II) ion stimulus. (Gene Ontology, GO_0010040)
regulation of inositol trisphosphate biosynthetic process: GPER1, HRH1, LHCGR, P2RY1, POU1F1, PTK2B
  Any process that modulates the frequency, rate or extent of the chemical reactions and pathways resulting in the formation of inositol trisphosphate. (Gene Ontology, GO_0032960)
protein kinase a signaling: GAL, GCG, LCP1, RAB13, ZP4
  A series of reactions, mediated by the intracellular serine/threonine kinase protein kinase A, which occurs as a result of a single trigger reaction or compound. (Gene Ontology, GO_0010737)
golgi calcium ion homeostasis: ATP2C1
  Any process involved in the maintenance of an internal steady state of calcium ions within the Golgi apparatus of a cell or between the Golgi and its surroundings. (Gene Ontology, GO_0032468)
negative regulation of guanylate cyclase activity: NHERF4
  Any process that stops, prevents, or reduces the frequency, rate or extent of guanylate cyclase activity. (Gene Ontology, GO_0031283)
positive regulation of phospholipid translocation: ATP8A1, ATP8A2
  Any process that increases the frequency, rate or extent of the translocation, or flipping, of phospholipid molecules from one monolayer of a membrane bilayer to the opposite monolayer. (Gene Ontology, GO_0061092)
positive regulation of interleukin-3 biosynthetic process: FCER1A, SYK
  Any process that activates or increases the frequency, rate or extent of the chemical reactions and pathways resulting in the formation of interleukin-3. (Gene Ontology, GO_0045401)
negative regulation of fatty acid beta-oxidation: AKT1, CNR1, PLIN5
  Any process that stops, prevents, or reduces the frequency, rate or extent of fatty acid beta-oxidation. (Gene Ontology, GO_0031999)
response to iron(iii) ion: ATP7A, CCNB1, CYP1A1
  Any process that results in a change in state or activity of a cell or an organism (in terms of movement, secretion, enzyme production, gene expression, etc.) as a result of an iron(III) ion stimulus. (Gene Ontology, GO_0010041)
